Set: BL1107 (CENPE)
Species: Homo sapiens
Database: Harmonizome dataset NURSA Protein Complexes
Set type: protein complex
Association: protein-protein complex associations by identification of protein in complex recovered using IP-MS
Measurement: protein complex by immuno-precipitation followed by mass spectrometry

Genes (44):
HSPA5, EIF4A2, TPI1, LMNA, TUBB4B, F13B, ENO1, CORO1C, TUBB2A, SMC3, VTA1, PCBP2, HSP90AB1, DDX39A, HSPA8, CALD1, SMC4, CCT2, IQGAP1, TUBB, TRIP13, ACTG2, RIF1, GAPDH, TUBA1C,
HSPA6, EEF1A1, CMAS, TUBB6, PDCD10, FZR1, EEF1G, TUBA3E, TUBB7P, HSP90AA1, FBXO28, EIF4A3, PARP1, GTF2I, CRBN, MYH9, HAUS6, CSE1L, OTULIN
